# GSX2 (GS homeobox 2)

Organism: Homo sapiens
Source: ChEA3 tissue library, endocrine glands
Content: genes co-expressed with the factor in samples of this tissue

Co-expressed genes (300):
ST8SIA2, GAL, ADAMTS14, RP11-447E20.1, MMP10, KRT6A, LAMC2, CCNA1, IFNA13, LCE1C, HS3ST5, MTNR1B, KCNF1, ANXA2, RPL7P35, ASCL1, ANGPTL4, LCE1F, CCDC70, IL31, C6orf15, WFDC10B, PRSS12, HCG4P8, C1orf94,
SEC14L2, AP000619.5, DRD2, DEFB103B, S100A10, CCL11, EDNRA, TAGLN3, SOX17, H1-9P, DEFB103A, SNCB, CCL20, PKP1, MT1L, XDH, ADAM19, P4HA2, PLAU, CTD-2195M15.1, TGFBI, AP000647.3, PHB1P1, KRT8P28, KRTAP4-12,
DAB1, KRT6C, TNFSF18, GALP, CHRNA1, DHRS9, ISM2, CNIH3, MATN3, RALA, BTNL10P, RP11-247C2.1, C5orf46, IL36B, KRT8P9, RFC3P1, MFGE8, RP11-53M11.5, CCL7, SPOCD1, KRTAP2-2, SPTSSB, RP11-350O14.18, RAET1L, RP11-49P4.7,
AC008265.2, GPR15LG, KRT18P27, RP13-672B3.2, ERVV-2, GIPC1, CDC42EP2, SFN, RP11-326A19.5, KRT8, C5orf52, KPRP, TP53I3, KRT7, RP3-418A9.3, NPTXR, CCKAR, TAX1BP3, POM121L8P, LIPK, KRT8P1, PMCH, KRT18P35, KRT8P11, KRT19,
PTPRU, EPHX4, CTXN1, CDK2AP2P2, NBL1, MS4A12, CYB5R2, C19orf33, BARX1, SPANXN5, BRD9P2, FTH1, XXBAC-BPG170G13.31, DNTT, STEAP1, PAGE3, GJB2, SRIP3, ATP12A, RP11-886H22.1, NPS, GPR39, HRAS, OR5BA1P, SCEL,
RPS2P39, ENTPD3, TUBA1A, CTAGE6, PRAMEF2, SLC35C1, AC092570.4, KRT18P19, ASS1P11, ADGRF4, RP11-216L13.17, IER3, KRT8P49, KRT18P32, SLC16A3, PROSER2, PCDHGC5, RP11-277I20.3, KRT18P1, TUBB3, BACE2, HLA-G, CNGA3, PYGB, ANO4,
ATOSB, KRT18P28, IGKV1OR-2, AREG, LUZP6, RP11-1G11.2, CST6, FOXG1, STC1, STMN2, PCDHA7, RPL19P14, S100A6, F2RL1, ENO2, CERCAM, C2orf72, RP3-426I6.2, DPYSL3, TICAM1, KRT8P23, CAPN1, MAP4K4, LORICRIN, L1CAM,
RP13-122B23.9, BTC, TMEM151B, ASIC2, HMSD, RGMB, CLGN, TINAGL1, NPBWR1, CDH6, OR7E36P, MISP, SEMA4B, PFKFB4, BCL9P1, AC093787.1, MMP2, PSG1, TGM4, RP11-166O4.4, CTSB, FTSJ1, KRTAP2-3, SPRY2, MUC22,
PXDN, PSPC1P2, KRT8P18, COXFA4L3, TNFSF15, UBTD1, PPP1R14BP5, PDLIM4, IGFBP4, RAB32, COX6CP13, PLAAT1, ALOX15B, KCNK15, DUSP5, SERPINB11, B3GALNT1, CDKN2B, POC1B-GALNT4, NT5E, CYP24A1, KRT8P45, AKAP12, SERPINE2, TNFRSF8,
FBLIM1, PPP1R14B, GAS6, ARL9, TSPO, LCE1D, FURIN, LCE1A, EHD2, BOK, DEFB4A, RP11-309L24.6, DGAT2L6, OR13Z1P, LOX, SPON1, TLL2, MGAT4B, UBA52P3, PMEPA1, HM13, FGF16, PLAUR, RP11-478C6.4, WNT2,
FAM90A25P, DRC10, COPZ2, AQP7P2, MAMDC2, MMP8, PANX1, KRT78, FGF1, TMED9, AKAP6, LLFOS-48D6.2, S100A3, MARVELD1, PRAMEF8, TUBB6, IL1RN, RP11-416H1.1, ECE1, PNLIPRP3, OCIAD2, PCDHGC3, PDLIM7, PDHA2, DBN1,
TREM1, BASP1, FTH1P27, JUP, CRYAB, FAM89B, PPP1R1A, GUCY2D, PRSS3, CITED4, AP1S1, NPVF, RP11-440D17.6, FGFBP1, DNM1P31, LCE1E, TSPAN13, RPL26P34, SPMIP10, TMEM92, WLS, RHOC, IL1A, LCE3D, PLCD1
